Organism: Homo sapiens
Source: TransmiR v3, literature

Activated microRNAs (1):
- hsa-mir-34c: PMID 20212154

Transcription factor: MAPK/MK2
